positive regulation of protein secretion
Saccharomyces cerevisiae S288C, Gene Ontology annotations

Any process that activates or increases the frequency, rate or extent of the controlled release of a protein from a cell.

Identifier: GO:0050714
Synonyms: up regulation of protein secretion; up-regulation of protein secretion; upregulation of protein secretion
Parent terms: is a regulation of protein secretion; is a positive regulation of protein transport; is a positive regulation of secretion by cell
Regulates: positively regulates protein secretion
Aspect: biological process
Evidence codes: IMP mutant phenotype

Genes annotated directly (1):
- PIK1 (1-phosphatidylinositol 4-kinase): involved in, IMP PMID:10930462
